Organism: Mus musculus
Source: MSigDB 2026.2.Mm, GO biological process

Members (6):
Fat4 Lif Pax2 Stat1 Wwtr1 Yap1

Gene set: GOBP_METANEPHRIC_NEPHRON_TUBULE_EPITHELIAL_CELL_DIFFERENTIATION
metanephric nephron tubule epithelial cell differentiation
Exact source: GO:0072257
